# histone deubiquitinase activity

Organism: Sus scrofa
Source: Gene Ontology annotations
Aspect: molecular function
Evidence codes: IEA electronic annotation

A deubiquitinase that cleaves ubiquitin from a histone protein to which it is conjugated.

Genes annotated directly (2):
- MINDY2 (MINDY lysine 48 deubiquitinase 2): enables, IEA
- MINDY1 (MINDY lysine 48 deubiquitinase 1): enables, IEA

Further genes annotated to more specific terms (5):
- MYSM1 (Myb like, SWIRM and MPN domains 1)
- USP16 (ubiquitin specific peptidase 16)
- USP22 (ubiquitin specific peptidase 22)
- USP36 (ubiquitin specific peptidase 36)
- USP51 (ubiquitin specific peptidase 51)

Identifier: GO:0140934
Parent terms: is a deubiquitinase activity; is a histone modifying activity
Child terms with annotated genes: histone H2B deubiquitinase activity (2); histone H2A deubiquitinase activity (4)
